RRAGA (Homo sapiens): relations recorded in curated interaction databases

RRAGA interacts with ACTB (BioGRID) [PMID 35831314]; ACTN1 (BioGRID) [PMID 35831314]; AGRN (BioGRID) [PMID 29872149]; ATP6V0D1 (DIP) [PMID 25567906]; ATP6V1A (IntAct) [PMID 25561175]; ATP6V1B2 (IntAct/DIP) [PMID 25561175, 25567906]; ATXN3 (BioGRID) [PMID 33157014]; CDC73 (BioGRID) [PMID 19136632]; CTPS2 (BioGRID) [PMID 35831314]; CTU2 (BioGRID) [PMID 26186194]; DEPDC5 (IntAct/DIP/BioGRID) [PMID 23723238, 25366275, 25936802]; DYNLT1 (IntAct/BioGRID) [PMID 32296183]; EDEM1 (BioGRID) [PMID 32423001]; FLCN (BioGRID) [PMID 24081491]; FNIP1 (BioGRID) [PMID 24081491]; HNF4A (BIND) [PMID 14988562]; IFITM1 (BioGRID) [PMID 34709727]; IFITM3 (BioGRID) [PMID 34709727]; IL7R (BioGRID) [PMID 23151878]; INS (BioGRID) [PMID 32457219]; LAMTOR1 (IntAct/DIP/BioGRID) [PMID 21816923, 22980980, 25561175, 25567906, 31601708, 33961781 and 1 more]; LAMTOR2 (IntAct/DIP/BioGRID) [PMID 20381137, 22980980, 25561175, 25567906, 33961781]; LAMTOR3 (IntAct/BioGRID) [PMID 25561175, 33961781]; LAMTOR4 (IntAct/BioGRID) [PMID 22980980, 25561175, 33961781]; LAMTOR5 (IntAct/BioGRID) [PMID 22980980, 25561175, 33961781].
RRAGA interacts with MAX (BIND) [PMID 12808131]; MCM3 (BioGRID) [PMID 35831314]; MCM5 (BioGRID) [PMID 35831314]; MIOS (BioGRID) [PMID 23723238]; MITF (BioGRID) [PMID 36608670]; MYC (BIND) [PMID 12808131]; NOL8 (BIND/BioGRID) [PMID 14660641]; NPC2 (IntAct/BioGRID) [PMID 26186194, 28514442, 33961781]; NPRL2 (BioGRID) [PMID 25936802, 26582740]; NPRL3 (BioGRID) [PMID 25936802, 26582740, 28199306]; PLEKHA4 (BioGRID) [PMID 31091453]; PLEKHM1 (IntAct/BioGRID) [PMID 33452816]; PLOD3 (BioGRID) [PMID 35831314]; PPP1R1A (IntAct/BioGRID) [PMID 26186194, 28514442, 33961781]; PRKN (BioGRID) [PMID 35256949]; RAB7A (BioGRID) [PMID 34432599]; RAB9A (IntAct/BioGRID) [PMID 29568061, 34079125]; RHOQ (BioGRID) [PMID 31871319]; RNF152 (BioGRID) [PMID 25936802, 34297722]; RPTOR (IntAct/BioGRID) [PMID 18497260, 21816923, 23184942, 24337580, 25561175, 26186194 and 7 more]; RRAGB (IntAct) [PMID 25561175]; RRAGC (BIND/IntAct/DIP/BioGRID) [PMID 11073942, 16189514, 20381137, 21816923, 21981924, 22424946 and 13 more]; RRAGD (BIND/IntAct/BioGRID) [PMID 11073942, 22424946, 25561175, 26186194, 26582740, 28514442 and 2 more]; SLC38A9 (IntAct/DIP/BioGRID) [PMID 25561175, 25567906, 26186194, 28514442, 32433612, 33961781]; SPTBN1 (BioGRID) [PMID 35831314].
RRAGA interacts with STAU1 (BioGRID) [PMID 23125841]; TAF1 (BIND) [PMID 12808131]; TBC1D7 (BioGRID) [PMID 28561026]; TFE3 (BioGRID) [PMID 36608670]; TFEB (BioGRID) [PMID 36608670]; TGOLN2 (BioGRID) [PMID 35696571]; TRIM67 (BioGRID) [PMID 36215168]; TSC1 (BioGRID) [PMID 24529380]; TSC2 (BioGRID) [PMID 24529380, 25936802]; USP48 (BioGRID) [PMID 35831314].
RRAGA is in a complex with RRAGC (IntAct) [PMID 14681455, 23723238, 31601764, 36097072]; RRAGD (IntAct) [PMID 14681455, 23723238, 31601764, 36097072].